podocyte apoptotic process (GO:1903210)
Mus musculus, miEAA, GO Annotations indirect mature

microRNAs (8):
- mmu-miR-706
- mmu-miR-669e-5p
- mmu-miR-677-5p
- mmu-miR-324-3p
- mmu-miR-24-3p
- mmu-miR-431-5p
- mmu-miR-3074-2-3p
- mmu-miR-1933-3p
